# MAP3K7

Organism: Homo sapiens
Source: Enrichr library BioPlex 2017
Set type: proteins that physically interact with the named protein or belong to its complex
Resource: http://bioplex.hms.harvard.edu/

Genes (15):
AARSD1, CARD8, CARNMT1, CCDC102B, EMILIN1, HSPBP1, IL17RC, KERA, PCDH20, PSMC3, SCRN1, SYNC, TBL1Y, TH, THBS3
